Curated Gene Ontology annotations of one organism
Evidence codes: IDA direct assay

N-substituted formamide deformylase activity (molecular function, GO:0033966)
- nfdA (N-substituted formamide deformylase): enables, IDA PMID:15358859

Organism: Arthrobacter pascens
